# regulation of epithelial cell migration

Organism: Homo sapiens
Source: Harmonizome dataset GO Biological Process Annotations 2015
Set type: biological process

Any process that modulates the frequency, rate or extent of epithelial cell migration. (Gene Ontology, GO_0010632)

Genes (145):
AAMP, ACVRL1, ADAM9, ADGRA2, AGT, AGTR2, AKT1, ALOX12, AMOTL1, ANGPT1, ANGPT2, ANGPT4, ANXA3, APOE, APOH, AQP1, ARSB, BCAR1, BCAS3, BMP10, BMP4, BMPER, BMPR2, CAPN7, CCBE1,
CIB1, CRIPTO, CSNK2B, CTSH, CXCL13, DAB2IP, DLL4, EDN1, EFNA1, EMP2, EPB41L5, EPHA2, ETS1, EVL, FGF1, FGF10, FGF16, FGF18, FGF2, FGF4, FGF7, FLT4, FOXC2, FOXP1, GATA3,
GDF2, GLIPR2, GPLD1, HBEGF, HDAC5, HDAC6, HDAC7, HDAC9, HIF1A, HMGB1, HRG, HSPB1, HYAL1, IFNG, IL4, INSL3, ITGA2, ITGA3, ITGB1BP1, ITGB3, KDR, KLF4, KRIT1, MACF1, MAP2K5,
MAPK14, MARVELD3, MCC, MET, MMP9, MMRN2, NF1, NOTCH1, NR2E1, NR2F2, NRP1, NRP2, PBLD, PDCD10, PDCD6, PDGFB, PDPK1, PFN1, PFN2, PLCG1, PPM1F, PRCP, PRKCA, PRKCE, PRKD1,
PRKD2, PROX1, PTGS2, PTK2, PTK2B, PTPN23, PTPRG, PTPRM, PTPRR, RAB11A, RAB25, RGCC, RREB1, SASH1, SCARB1, SEMA3A, SEMA4A, SEMA5A, SERPINF1, SH3BGRL3, SLIT2, SOX9, SP100, SPARC, SRC,
SRPX2, STC1, STRAP, SVBP, TAC1, TACR1, TACSTD2, TEK, TGFB1, TGFB2, TGFBR2, TGFBR3, THBS1, VASH1, VEGFA, VEGFC, VIL1, WNT5A, WNT7A, ZNF580

Link: http://amigo.geneontology.org/amigo/term/GO:0010632
